cytoplasm (part 3 of 4)
Saccharomyces cerevisiae S288C, Gene Ontology annotations

The contents of a cell excluding the plasma membrane and nucleus, but including other subcellular structures.

Identifier: GO:0005737
Parent terms: is a cellular anatomical structure; part of intracellular anatomical structure
Child terms with annotated genes: cytoplasmic ubiquitin ligase complex (12); protein phosphatase type 1 complex (14); cytoplasmic exosome (RNase complex) (10); phagophore assembly site (49); mitochondrion (1284); vacuole (534); endoplasmic reticulum (713); endoplasmic reticulum-Golgi intermediate compartment (25); Golgi apparatus (322); cytosol (1720); eukaryotic translation initiation factor 2 complex (4); eukaryotic translation initiation factor 2B complex (5); eukaryotic translation initiation factor 3 complex (8); eukaryotic translation elongation factor 1 complex (5); nascent polypeptide-associated complex (4); cytoplasmic microtubule (17); cell cortex (198); alpha,alpha-trehalose-phosphate synthase complex (UDP-forming) (4); acetolactate synthase complex (2); anthranilate synthase complex (2); carbamoyl-phosphate synthase complex (2); protein farnesyltransferase complex (2); Rab-protein geranylgeranyltransferase complex (4); acetyl-CoA carboxylase complex (1); phenylalanine-tRNA ligase complex (2); eukaryotic translation initiation factor 4F complex (5); methionyl glutamyl tRNA synthetase complex (3); translation release factor complex (2); membrane coat (36); SNARE complex (27); PAN complex (2); cytoplasmic vesicle (307); N-terminal protein acetyltransferase complex (9); G-protein beta/gamma-subunit complex (2); Cvt complex (4); Atg12-Atg5-Atg16 complex (3); proteasome storage granule (22); pICln-Sm protein complex (5); SMN-Sm protein complex (3); Sid2-Mob1 complex (3); cytoplasmic ribonucleoprotein granule (140); microbody (147); glycogen granule (2); RAVE complex (3); multi-eIF complex (10); tricarboxylic acid cycle heteromeric enzyme complex (9); perinuclear region of cytoplasm (34); signal recognition particle (7); Ski complex (3); phagophore (8); cytosolic translation preinitiation complex (18); phosphopantothenoylcysteine decarboxylase complex (3); Myo2p-Vac17p-Vac8p transport complex (3); cytoplasmic region (9); iron-sulfur cluster assembly complex (26); Atg1/ULK1 kinase complex (6); HSP90-CDC37 chaperone complex (1)
Aspect: cellular component
Further genes annotated only to more specific terms: 2362
Evidence codes: EXP inferred from experiment; HDA high-throughput direct assay; IBA biological aspect of ancestor; IC inferred by curator; IDA direct assay; IEA electronic annotation; IGI genetic interaction; IMP mutant phenotype; IPI physical interaction; ISA sequence alignment; ISS sequence or structural similarity; NAS non-traceable author statement; RCA reviewed computational analysis; TAS traceable author statement

Genes annotated directly, continued:
- PRP8: located in, NAS PMID:17934474
- PRR1 (serine/threonine protein kinase PRR1): located in, HDA PMID:14562095; IEA
- PRS1: is active in, IBA | located in, IDA PMID:11101685; HDA PMID:14562095; IEA
- PRS2: is active in, IBA | located in, HDA PMID:14562095; IEA
- PRS3: is active in, IBA | located in, HDA PMID:14562095; IEA
- PRS4: is active in, IBA | located in, HDA PMID:14562095; IEA
- PRS5: is active in, IBA | located in, HDA PMID:14562095; HDA PMID:22842922; IEA
- PSA1: is active in, IBA | located in, HDA PMID:11914276; HDA PMID:14562095; EXP PMID:9195935; IEA
- PSE1: is active in, IBA | located in, IDA PMID:9238021; IEA
- PSK1 (serine/threonine protein kinase PSK1): is active in, IBA | located in, HDA PMID:14562095; IDA PMID:22289182; IEA
- PSK2: is active in, IBA | located in, HDA PMID:14562095; IEA
- PSP1: is active in, IBA | located in, HDA PMID:14562095; IEA
- PSP2: located in, HDA PMID:14562095; EXP PMID:23222640; IEA
- PST2: located in, HDA PMID:14562095
- PSY3: located in, HDA PMID:14562095
- PSY4: is active in, IBA | located in, IDA PMID:19520826
- PTC1: is active in, IBA | located in, IDA PMID:11113180
- PTC2: located in, IDA PMID:12477803; HDA PMID:14562095
- PTC3: located in, IDA PMID:12477803; HDA PMID:14562095; IEA
- PTC4: located in, HDA PMID:14562095
- PTK2: is active in, IBA | located in, IDA PMID:12206772; IEA
- PTP1: located in, HDA PMID:14562095; IEA
- PTP3: is active in, IDA PMID:10523653; IMP PMID:10817757 | located in, IDA PMID:17952059; IEA
- PUB1: located in, EXP PMID:23222640; IDA PMID:8413212; IDA PMID:8413213; IEA
- PUF2: located in, HDA PMID:14562095; IEA
- PUF3: is active in, IBA | located in, IDA PMID:12730603; IEA
- PUF4 (Puf4p): is active in, IBA | located in, HDA PMID:14562095
- PUN1: located in, HDA PMID:14562095
- PUS6: located in, IDA PMID:11406626; IEA
- PUS7: located in, IDA PMID:25219674; IEA
- PUS9: located in, HDA PMID:14562095
- PWP1 (rRNA-processing protein PWP1): located in, HDA PMID:14562095
- PWP2: located in, IDA PMID:8804409
- PXL1: located in, HDA PMID:14562095; IDA PMID:23613772
- PXP1: located in, HDA PMID:14562095; IEA
- PYK2 (pyruvate kinase PYK2): is active in, IBA | located in, HDA PMID:14562095
- PYP1: is active in, IBA | located in, HDA PMID:14562095; IEA
- QNS1 (glutamine-dependent NAD(+) synthetase): is active in, IBA | located in, IDA PMID:12898714; IEA
- QRI1: located in, HDA PMID:14562095; IEA
- RAD23: located in, IDA PMID:11259433; IEA
- RAD26: located in, HDA PMID:14562095
- RAD5: located in, HDA PMID:22842922
- RAD54 (DNA-dependent ATPase RAD54): located in, HDA PMID:22842922
- RAD59: located in, HDA PMID:22842922
- RAD6: located in, IDA PMID:10880451; EXP PMID:8436296; IEA
- RAM1: located in, EXP PMID:14562095; IEA
- RAS1: located in, HDA PMID:22842922
- RAV1: located in, IDA PMID:11283612
- RBA50: located in, HDA PMID:14562095; HDA PMID:14690591; IEA
- RBG1: is active in, IBA | located in, HDA PMID:14562095; IEA
- RBG2: is active in, IBA | located in, HDA PMID:14562095; IEA
- RBK1 (putative ribokinase): located in, HDA PMID:14562095; IEA
- RBL2 (Rbl2p): located in, HDA PMID:14562095
- RBS1: located in, HDA PMID:14562095; IEA
- RCK2: is active in, IBA | located in, HDA PMID:14562095; IDA PMID:8939941; IEA
- RCN1: is active in, IBA | located in, IC PMID:10887154
- RCN2 (Rcn2p): located in, HDA PMID:14562095; IEA
- RCR2: located in, HDA PMID:14562095
- RDS2 (gluconeogenesis transcription factor RDS2): located in, HDA PMID:14562095; IEA
- REE1: located in, HDA PMID:14562095; IEA
- REG1: is active in, IBA | located in, IDA PMID:10454550
- REH1: located in, HDA PMID:14562095; IEA
- REI1: located in, HDA PMID:14562095; IDA PMID:15107529; IEA
- REV1: located in, HDA PMID:22842922
- REX3 (RNA exonuclease): located in, HDA PMID:14562095; IEA
- RFA1: located in, IDA PMID:15282802
- RFS1: located in, HDA PMID:14562095; IDA PMID:21442317; IEA
- RFX1: located in, HDA PMID:11914276
- RGA1: located in, HDA PMID:22842922
- RGC1: is active in, IBA | located in, HDA PMID:11914276; HDA PMID:14562095; IEA
- RGD2: is active in, IBA | located in, HDA PMID:14562095; HDA PMID:22842922
- RGD3: located in, HDA PMID:14562095; HDA PMID:22842922
- RGI1: located in, HDA PMID:14562095
- RGI2: located in, HDA PMID:14562095; IEA
- RGL1: located in, HDA PMID:14562095
- RGS2: located in, HDA PMID:14562095; IEA
- RHO5: located in, HDA PMID:14562095
- RIA1: located in, IDA PMID:11779510; IEA
- RIB1: located in, HDA PMID:14562095
- RIB2: located in, HDA PMID:14562095
- RIB3: located in, EXP PMID:12595523; EXP PMID:14562095; IEA
- RIB4: is active in, IBA | located in, HDA PMID:14562095
- RIE1: is active in, IBA | located in, HDA PMID:14562095
- RIM11: is active in, IBA | located in, HDA PMID:14562095
- RIM15: is active in, IBA | located in, HDA PMID:14562095; IDA PMID:14690612; IEA
- RIM20: is active in, IDA PMID:16407402 | located in, HDA PMID:14562095; IEA
- RIM4: located in, HDA PMID:11914276
- RIO1: located in, IDA PMID:11483523; EXP PMID:12135737; IEA
- RIO2: located in, IDA PMID:15167894; IEA
- RIT1: located in, HDA PMID:14562095
- RKI1: is active in, IBA | located in, HDA PMID:14562095
- RKM1: located in, HDA PMID:14562095; IEA
- RLI1: located in, HDA PMID:14562095; IDA PMID:15277527; IDA PMID:15660134; EXP PMID:15660135; 1 more
- RLP24: located in, EXP PMID:12808088; IEA
- RMD1: located in, HDA PMID:14562095; IEA
- RMD5: is active in, IBA | located in, EXP PMID:12686616; IEA
- RMD8: located in, HDA PMID:11914276
- RME1 (Rme1p): located in, HDA PMID:22842922
- RMI1: located in, HDA PMID:14562095; IEA
- RMP1: located in, HDA PMID:14562095; IEA
- RMR1: located in, HDA PMID:14562095; IEA
- RMT2: is active in, IBA | located in, HDA PMID:14562095; IDA PMID:17448464; HDA PMID:22842922; IEA
- RNH1: located in, HDA PMID:14562095
- RNH203: located in, HDA PMID:14562095; IEA
- RNP1: is active in, IBA | located in, IDA PMID:8341595
- RNR1: is active in, RCA | located in, IDA PMID:12732713; NAS PMID:16537480; NAS PMID:18851834; HDA PMID:22842922; 2 more
- RNR2: is active in, RCA | located in, IDA PMID:12732713; NAS PMID:16537480; NAS PMID:18851834; IDA PMID:9315670
- RNR3: is active in, RCA | located in, IDA PMID:12732713; NAS PMID:16537480; IEA
- RNR4: is active in, RCA | located in, IDA PMID:12732713; NAS PMID:16537480; NAS PMID:18851834; HDA PMID:22842922
- ROG1: is active in, IBA | located in, IDA PMID:25433290
- ROM1: is active in, IBA | located in, IDA PMID:22065638
- ROQ1: located in, HDA PMID:14562095
- ROY1: located in, HDA PMID:14562095; IEA
- RPB4: located in, IDA PMID:12857861; IEA
- RPB7: located in, IDA PMID:17056745; IEA
- RPC10: located in, HDA PMID:22842922
- RPC34: located in, HDA PMID:11914276; IEA
- RPG1: located in, HDA PMID:11914276; HDA PMID:22842922; IEA
- RPL10: located in, EXP PMID:22096102; NAS PMID:3897837; IEA
- RPL11A: located in, EXP PMID:22096102; IEA
- RPL11B: located in, EXP PMID:22096102; IEA
- RPL12A: located in, EXP PMID:22096102; IEA
- RPL12B: located in, EXP PMID:22096102; IEA
- RPL13A: located in, EXP PMID:22096102; IEA
- RPL13B: located in, EXP PMID:22096102; IEA
- RPL14A: located in, EXP PMID:22096102; IEA
- RPL14B: located in, EXP PMID:22096102; IEA
- RPL15A: located in, EXP PMID:22096102; IEA
- RPL15B: located in, EXP PMID:22096102; HDA PMID:22842922; IEA
- RPL16A: located in, EXP PMID:22096102; IEA
- RPL16B: located in, EXP PMID:22096102; IEA
- RPL17A: located in, HDA PMID:11914276; EXP PMID:22096102; IEA
- RPL17B: located in, EXP PMID:22096102; IEA
- RPL18A (60S ribosomal protein eL18 RPL18A): located in, EXP PMID:22096102; IEA
- RPL18B: located in, EXP PMID:22096102; IEA
- RPL19A: located in, EXP PMID:22096102; IEA
- RPL19B (60S ribosomal protein eL19 RPL19B): located in, EXP PMID:22096102; IEA
- RPL1A: located in, EXP PMID:22096102; IEA
- RPL1B: located in, EXP PMID:22096102; IEA
- RPL20A: located in, EXP PMID:22096102; IEA
- RPL20B: located in, EXP PMID:22096102; IEA
- RPL21A: located in, EXP PMID:22096102; IEA
- RPL21B: located in, EXP PMID:22096102; IEA
- RPL22A: located in, EXP PMID:22096102; IEA
- RPL22B: located in, EXP PMID:22096102; IEA
- RPL23A (60S ribosomal protein uL14 RPL23A): located in, EXP PMID:22096102; IEA
- RPL23B: located in, EXP PMID:22096102; IEA
- RPL24A: located in, EXP PMID:22096102; IEA
- RPL24B: located in, EXP PMID:22096102; IEA
- RPL25: located in, EXP PMID:22096102; IEA
- RPL26A: located in, EXP PMID:22096102; IEA
- RPL26B: located in, EXP PMID:22096102; IEA
- RPL27A: located in, EXP PMID:22096102; IEA
- RPL27B: located in, EXP PMID:22096102; IEA
- RPL28: located in, EXP PMID:22096102; NAS PMID:3897837; IEA
- RPL29: located in, HDA PMID:14562095; EXP PMID:22096102; NAS PMID:3897837; IEA
- RPL2A: located in, EXP PMID:22096102; IEA
- RPL2B (60S ribosomal protein uL2 RPL2B): located in, EXP PMID:22096102; IEA
- RPL3 (60S ribosomal protein uL3 RPL3): located in, EXP PMID:22096102; NAS PMID:3897837; IEA
- RPL30: located in, IDA PMID:11142377; EXP PMID:22096102; NAS PMID:3897837; IEA
- RPL31A: located in, EXP PMID:22096102; IEA
- RPL31B: located in, EXP PMID:22096102; IEA
- RPL32: located in, EXP PMID:22096102; NAS PMID:3897837; IEA
- RPL33A: located in, EXP PMID:22096102; IEA
- RPL33B: located in, EXP PMID:22096102; IEA
- RPL34A: located in, EXP PMID:22096102; IEA
- RPL34B: located in, EXP PMID:22096102; IEA
- RPL35A: located in, EXP PMID:22096102; IEA
- RPL35B: located in, EXP PMID:22096102; IEA
- RPL36A: located in, EXP PMID:22096102; IEA
- RPL36B: located in, EXP PMID:22096102; IEA
- RPL37A: located in, EXP PMID:22096102; IEA
- RPL37B: located in, EXP PMID:22096102; IEA
- RPL38: located in, EXP PMID:22096102; NAS PMID:3897837; IEA
- RPL39 (60S ribosomal protein eL39 RPL39): located in, EXP PMID:22096102; NAS PMID:3897837; IEA
- RPL40A: located in, EXP PMID:22096102; HDA PMID:22842922; IEA
- RPL40B: located in, EXP PMID:22096102; IEA
- RPL41A: located in, EXP PMID:22096102; IEA
- RPL41B: located in, EXP PMID:22096102; IEA
- RPL42A: located in, EXP PMID:22096102; IEA
- RPL42B: located in, EXP PMID:22096102; IEA
- RPL43A: located in, EXP PMID:22096102; IEA
- RPL43B: located in, EXP PMID:22096102; IEA
- RPL4A: located in, EXP PMID:22096102; EXP PMID:25936803; IEA
- RPL4B: located in, HDA PMID:11914276; EXP PMID:22096102; EXP PMID:25936803; IEA
- RPL5: located in, EXP PMID:22096102; NAS PMID:3897837; IEA
- RPL6A: located in, EXP PMID:22096102; IEA
- RPL6B: located in, EXP PMID:22096102; IEA
- RPL7A (60S ribosomal protein uL30 RPL7A): located in, IDA PMID:19466602; EXP PMID:22096102; IEA
- RPL7B: located in, IDA PMID:19466602; EXP PMID:22096102; IEA
- RPL8A: located in, EXP PMID:22096102; IEA
- RPL8B (60S ribosomal protein eL8 RPL8B): located in, EXP PMID:22096102; IEA
- RPL9A: located in, EXP PMID:22096102; IEA
- RPL9B (60S ribosomal protein uL6 RPL9B): located in, EXP PMID:22096102; IEA
- RPN1: located in, HDA PMID:11914276
- RPN11 (proteasome regulatory particle lid subunit RPN11): is active in, IBA | located in, EXP PMID:11555637; EXP PMID:20550582; IEA
- RPN14: located in, HDA PMID:14562095; IEA
- RPN4: located in, HDA PMID:22842922
- RPO41: located in, HDA PMID:22842922
- RPP0: located in, IDA PMID:19797078; EXP PMID:22096102; NAS PMID:3897837; IEA
- RPP1A: located in, EXP PMID:22096102; IEA
- RPP1B: located in, EXP PMID:22096102; IEA
- RPP2A: located in, EXP PMID:22096102; IEA
- RPP2B (ribosomal protein P2 RPP2B): located in, EXP PMID:22096102; IEA
- RPS0A: located in, EXP PMID:14627813; EXP PMID:22096102; IEA
- RPS0B: located in, EXP PMID:14627813; EXP PMID:22096102; IEA
- RPS10A: located in, EXP PMID:22096102; IEA
- RPS10B: located in, EXP PMID:22096102; IEA
- RPS11A: located in, EXP PMID:22096102; IEA
- RPS11B: located in, EXP PMID:22096102; IEA
- RPS12: located in, IDA PMID:15340087; EXP PMID:22096102; IEA
- RPS13: located in, IDA PMID:15340087; EXP PMID:22096102; IEA
- RPS14A (40S ribosomal protein uS11 RPS14A): located in, EXP PMID:22096102; IEA
- RPS14B: located in, EXP PMID:22096102; IEA
- RPS15: located in, IDA PMID:15340087; EXP PMID:22096102; IEA
- RPS16A: located in, EXP PMID:22096102; IEA
- RPS16B: located in, EXP PMID:22096102; IEA
- RPS17A: located in, EXP PMID:22096102; IEA
- RPS17B: located in, EXP PMID:22096102; IEA
- RPS18A: located in, EXP PMID:22096102; HDA PMID:22842922; IEA
- RPS18B: located in, EXP PMID:22096102; IEA
- RPS19A: located in, EXP PMID:22096102; IEA
- RPS19B: located in, EXP PMID:22096102; IEA
- RPS1A: located in, EXP PMID:22096102; IEA
- RPS1B: located in, EXP PMID:22096102; IEA
- RPS2: located in, IDA PMID:15340087; EXP PMID:22096102; IEA
- RPS20: located in, IDA PMID:15340087; EXP PMID:22096102; IEA
- RPS21A: located in, EXP PMID:14627813; EXP PMID:22096102; IEA
- RPS21B: located in, EXP PMID:14627813; EXP PMID:22096102; IEA
- RPS22A: located in, EXP PMID:22096102; IEA
- RPS22B: located in, EXP PMID:22096102; IEA
- RPS23A: located in, EXP PMID:22096102; IEA
- RPS23B: located in, EXP PMID:22096102; IEA
- RPS24A: located in, EXP PMID:22096102; IEA
- RPS24B: located in, EXP PMID:22096102; IEA
- RPS25A: located in, EXP PMID:22096102; IEA
- RPS25B: located in, EXP PMID:22096102; IEA
- RPS26A: located in, EXP PMID:22096102; IEA
- RPS26B: located in, EXP PMID:22096102; IEA
- RPS27A: located in, HDA PMID:11914276; EXP PMID:22096102; IEA
- RPS27B: located in, EXP PMID:22096102; IEA
- RPS28A: located in, EXP PMID:22096102; IEA
- RPS28B: located in, EXP PMID:22096102; IEA
- RPS29A: located in, EXP PMID:22096102; IEA
- RPS29B: located in, EXP PMID:22096102; IEA
- RPS3: located in, IDA PMID:15340087; EXP PMID:22096102; IEA
- RPS30A: located in, EXP PMID:22096102; IEA
- RPS30B: located in, EXP PMID:22096102; IEA
- RPS31: located in, HDA PMID:11914276; IDA PMID:15340087; EXP PMID:22096102; IEA
- RPS4A: located in, HDA PMID:11914276; EXP PMID:22096102; IEA
- RPS4B: located in, EXP PMID:22096102; IEA
- RPS5: located in, IDA PMID:15340087; EXP PMID:22096102; IEA
- RPS6A: located in, EXP PMID:22096102; IEA
- RPS6B: located in, HDA PMID:11914276; EXP PMID:22096102; IEA
- RPS7A: located in, EXP PMID:22096102; IEA
- RPS7B: located in, EXP PMID:22096102; IEA
- RPS8A: located in, EXP PMID:22096102; IEA
- RPS8B: located in, EXP PMID:22096102; IEA
- RPS9A: located in, HDA PMID:11914276; EXP PMID:22096102; IEA
- RPS9B: located in, EXP PMID:22096102; IEA
- RQC1: located in, HDA PMID:14562095; IEA
- RQC2: located in, HDA PMID:14562095; IEA
- RQT4 (Rqt4p): located in, HDA PMID:14562095
- RRD1: is active in, IBA | located in, IDA PMID:15150670; IEA
- RRP12: located in, EXP PMID:12628929; EXP PMID:14562095; EXP PMID:14729571; HDA PMID:22842922; 1 more
- RRP17: located in, IDA PMID:10684247
- RRP43: located in, IDA PMID:9891085; IEA
- RRT2: is active in, IBA | located in, IDA PMID:21880895; IEA
- RSF2: located in, HDA PMID:22842922
- RSP5: is active in, IBA | located in, IDA PMID:14657247; IDA PMID:15078904; EXP PMID:22000681; IEA
- RTC3: located in, HDA PMID:14562095; IEA
- RTC4: located in, HDA PMID:14562095; IEA
- RTC5 (Rtc5p): located in, HDA PMID:14562095; IEA
- RTG1: located in, IDA PMID:10848632
- RTG2: located in, IDA PMID:10848632
- RTG3: located in, IDA PMID:10848632
- RTN2: located in, HDA PMID:22842922
- RTP1: located in, IDA PMID:23438601; IEA
- RTR1: located in, HDA PMID:14562095; IDA PMID:18408053; IEA
- RTR2: located in, HDA PMID:14562095; HDA PMID:22842922; IEA
- RTS1: located in, HDA PMID:11914276; HDA PMID:22842922; IEA
- RTS2 (Rts2p): located in, HDA PMID:14562095
- RTS3: located in, HDA PMID:14562095; IDA PMID:41748572; IEA
- RTT10: is active in, IBA | located in, HDA PMID:14562095; IDA PMID:21880895; IEA
- RTT101 (cullin RTT101): located in, HDA PMID:14562095; IEA
- RTT105: located in, HDA PMID:14562095; IEA
- RUB1: is active in, IBA | located in, HDA PMID:14562095
- RUP1: located in, HDA PMID:11914276; IEA
- RVS167: located in, HDA PMID:24390141; IEA
- SAC6: is active in, IBA | located in, HDA PMID:22842922
- SAE2: located in, HDA PMID:14562095; IEA
- SAH1: located in, HDA PMID:14562095
- SAK1: is active in, IBA | located in, HDA PMID:14562095; IDA PMID:22289182; IEA
- SAM1: located in, HDA PMID:11914276; HDA PMID:14562095
- SAM4: located in, HDA PMID:14562095; IEA
- SAN1: is active in, IBA | located in, IMP PMID:20080635
- SAP1: is active in, IBA | located in, HDA PMID:14562095
- SAT4 (serine/threonine protein kinase SAT4): located in, IDA PMID:25117470
- SBA1: located in, IDA PMID:10207098
- SBE22 (Sbe22p): located in, HDA PMID:14562095; IEA
- SBP1: is active in, IBA | located in, IDA PMID:16782896; EXP PMID:23222640; IEA
- SCD6 (Scd6p): located in, HDA PMID:14562095; HDA PMID:22842922
- SCH9: located in, HDA PMID:14562095; IDA PMID:19159085
- SCM3 (Scm3p): located in, HDA PMID:14562095
- SCP160: is active in, IBA | located in, IDA PMID:23222640
- SCR1: located in, IDA PMID:18418087
- SCW10: located in, HDA PMID:11914276
- SDD2: located in, HDA PMID:14562095
- SDD3: located in, HDA PMID:14562095
- SDD4 (Sdd4p): located in, HDA PMID:14562095; IEA
- SDO1: located in, HDA PMID:14562095; HDA PMID:14690591; IEA
- SDP1: is active in, IBA | located in, IDA PMID:11923319
- SDS22: is active in, IBA | located in, HDA PMID:11914276; HDA PMID:14562095
- SDS23: located in, HDA PMID:11914276; HDA PMID:14562095; IEA
- SDS24: located in, HDA PMID:11914276; HDA PMID:14562095; IEA
- SEA4 (Sea4p): is active in, IBA | located in, HDA PMID:14562095; IEA
- SEC14 (phosphatidylinositol/phosphatidylcholine transfer protein SEC14): located in, EXP PMID:12869188; IDA PMID:1997207; EXP PMID:2466847; IEA
- SEC23: located in, EXP PMID:8548805; IEA
- SEC24: located in, EXP PMID:8548805; IEA
- SEC3: located in, HDA PMID:22842922
- SEC53: located in, EXP PMID:3905826; IEA
- SEC7: located in, EXP PMID:1986005; IEA
- SEC8: located in, HDA PMID:22842922; IEA
- SED4: located in, HDA PMID:24390141
- SEG1: located in, HDA PMID:11914276
- SEN1 (DNA/RNA helicase SEN1): located in, IDA PMID:23222640
- SER1: is active in, IBA | located in, HDA PMID:14562095
- SER2: is active in, IBA | located in, HDA PMID:14562095
- SER3: located in, HDA PMID:14562095
- SER33: located in, HDA PMID:14562095
- SES1: located in, HDA PMID:11914276; HDA PMID:14562095
- SET5: located in, HDA PMID:14562095; EXP PMID:22343720; IEA
- SEY1: located in, HDA PMID:14562095
- SFA1: is active in, RCA | located in, HDA PMID:14562095; IEA
- SFG1: located in, HDA PMID:14562095
- SFH5: located in, EXP PMID:10848624; EXP PMID:12869188; EXP PMID:14562095; HDA PMID:22842922; 1 more
- SFP1: located in, IDA PMID:15353587; IDA PMID:15466158; IEA
- SGF73: located in, EXP PMID:22932476; IEA
- SGN1: is active in, IBA | located in, IDA PMID:10764794; IEA
- SGT2: located in, HDA PMID:14562095; HDA PMID:22842922; IEA
- SHB17 (sedoheptulose-bisphosphatase): located in, HDA PMID:14562095; IEA
- SHE2: located in, EXP PMID:12499354; EXP PMID:14561888; EXP PMID:18566598; IDA PMID:8625407; 1 more
- SHE3: located in, HDA PMID:11914276
- SHE4: is active in, IBA | located in, IDA PMID:8625407; IEA
- SHM2: located in, IDA PMID:12700234; IMP PMID:8132653; IEA
- SHP1: located in, HDA PMID:14562095; IEA
- SIC1: located in, IDA PMID:11792824; IEA
- SIP1: is active in, IBA | located in, EXP PMID:11331606; EXP PMID:14966266; IEA
- SIP18: located in, IDA PMID:22181064
- SIP2: is active in, IBA | located in, IDA PMID:11331606; IEA
- SIP3: located in, HDA PMID:22842922; IEA
- SIP5: located in, HDA PMID:22842922; IEA
- SIT4: is active in, IBA | located in, HDA PMID:14562095; IDA PMID:1848673; IEA
- SIW14: is active in, IBA | located in, HDA PMID:14562095; IEA
- SIZ1 (SUMO ligase SIZ1): located in, EXP PMID:16109721; IEA
- SKA1: located in, HDA PMID:14562095; IEA
- SKG3: located in, HDA PMID:14562095; IEA
- SKI2: located in, IDA PMID:23222640; IEA
- SKI7 (Ski7p): located in, IDA PMID:11532933; IEA
- SKI8: is active in, IDA PMID:14992724 | located in, IEA
- SKP1: is active in, IBA | located in, IDA PMID:11080155; IEA
- SKS1: is active in, IBA | located in, HDA PMID:14562095
- SKY1: is active in, IBA | located in, IDA PMID:10318902
- SLA1: located in, IDA PMID:22973053
- SLD2: located in, HDA PMID:22842922
- SLD7: located in, HDA PMID:14690591
- SLF1: located in, HDA PMID:11914276; IEA
- SLH1: located in, HDA PMID:14562095
- SLM1: is active in, IBA | located in, HDA PMID:14562095
- SLM4: located in, HDA PMID:11914276
- SLT2: is active in, IBA | located in, HDA PMID:11914276
- SLX8: located in, HDA PMID:22842922
- SLY1: located in, NAS PMID:1990290; IEA
- SLZ1: located in, IDA PMID:24269006; IEA
- SMA2: located in, IDA PMID:17298976
- SMB1: is active in, IBA | located in, NAS PMID:17934474; ISS; IEA
- SMD1: located in, NAS PMID:17934474; ISS; IEA
- SMD2: located in, NAS PMID:17934474
- SMD3: located in, NAS PMID:17934474
- SME1: located in, NAS PMID:17934474; IEA
- SML1: located in, HDA PMID:14562095; IEA
- SMM1: is active in, IBA | located in, HDA PMID:14562095; TAS; IEA
- SMP1 (Smp1p): located in, IDA PMID:12482976
- SMU2: is active in, IDA PMID:36113412
- SMX2 (mRNA splicing protein SMX2): located in, NAS PMID:17934474; ISS; IEA
- SMX3: located in, NAS PMID:17934474; ISS; IEA
- SMY2: located in, HDA PMID:14562095; IEA
- SNA2: located in, HDA PMID:14562095
- SND1: located in, HDA PMID:14562095; EXP PMID:27905431; IEA
- SNF1: located in, IDA PMID:17237508; EXP PMID:25869125; IEA
- SNF4: is active in, IBA | located in, IDA PMID:17237508; IDA PMID:2481228; IEA
- SNF7: located in, IDA PMID:9606181; IEA
- SNO1: located in, HDA PMID:14562095
- SNR128: located in, IDA PMID:22266655; IDA PMID:31804585
- SNR13: located in, IDA PMID:22266655
- SNR67: located in, IDA PMID:31804585
- SNR83: located in, IDA PMID:31804585
- SNT2 (DNA-binding E3 ubiquitin-protein ligase SNT2): located in, HDA PMID:14562095; HDA PMID:22842922; IEA
- SNU114: located in, NAS PMID:17934474
- SOD1: located in, EXP PMID:11500508; IEA
- SOG2: located in, EXP PMID:12972564; HDA PMID:14562095; IEA
- SOL1: located in, HDA PMID:14562095; IEA
- SOL2: located in, HDA PMID:14562095; IEA
- SOL3: located in, HDA PMID:14562095; IEA
- SOL4: located in, HDA PMID:14562095; EXP PMID:15454531; IEA
- SPE1: is active in, IBA | located in, HDA PMID:14562095; IEA
- SPE2: located in, HDA PMID:14562095
- SPE3: located in, HDA PMID:14562095
- SPE4 (spermine synthase): located in, HDA PMID:14562095
- SPL2: located in, HDA PMID:11914276; HDA PMID:14562095; IEA
- SPO73: located in, EXP PMID:15590821; IEA
- SPO77: located in, IDA PMID:15590821; IEA
- SPP382 (mRNA splicing protein SPP382): located in, HDA PMID:14562095; IEA
- SPS1 (putative serine/threonine protein kinase SPS1): located in, HDA PMID:14562095; IDA PMID:25409301; IEA
- SPT3: located in, EXP PMID:22932476; IEA
- SQS1 (Sqs1p): located in, HDA PMID:14562095; HDA PMID:22842922; IEA
- SQT1: located in, HDA PMID:11914276
- SRD1: located in, HDA PMID:14562095; IEA
- SRL1: located in, HDA PMID:14562095
- SRL2: located in, HDA PMID:14562095; IEA
- SRL3: is active in, IBA | located in, HDA PMID:11914276; IEA
- SRM1: is active in, IBA | located in, IDA PMID:11024003
- SRO7: is active in, IBA | located in, EXP PMID:10402465; EXP PMID:9837945; IEA
- SRP1: located in, IDA PMID:10725229; IEA
- SRP54: located in, EXP PMID:10676815; IEA
- SRP68: located in, HDA PMID:22842922; ISS; IEA
- SRX1: located in, HDA PMID:14562095; IEA
- SSA1: is active in, IBA | located in, HDA PMID:11914276; IDA PMID:8755907; IEA
- SSA2 (Hsp70 family chaperone SSA2): is active in, IBA | located in, IDA PMID:8755907; IEA
- SSA4: is active in, IBA | located in, IDA PMID:11279056; IEA
- SSB1: is active in, IBA | located in, EXP PMID:10347213; IDA PMID:19502427; EXP PMID:23332755; IEA
- SSB2: is active in, IBA | located in, HDA PMID:11914276; EXP PMID:23332755; IEA
- SSD1: located in, IDA PMID:19962308; IDA PMID:9195905
- SSE1: located in, HDA PMID:14562095; IEA
- SSE2: located in, HDA PMID:14562095
- SSK1: is active in, IDA PMID:14665464 | located in, IDA PMID:14665464; IEA
- SSO2: located in, HDA PMID:11914276
- SSP120: located in, HDA PMID:14562095
- SSZ1: is active in, IBA | located in, IDA PMID:10792726; IEA
- STB1 (Stb1p): located in, HDA PMID:14562095; IEA
- STB3: located in, HDA PMID:14562095; IDA PMID:20385783; HDA PMID:22842922; IEA
- STE11: located in, IDA PMID:9755161; IEA
- STE18: located in, IDA PMID:8995254
- STE20: is active in, IBA | located in, IDA PMID:23222640; IEA
- STE5: located in, IDA PMID:11781566; IEA
- STE50: located in, IDA PMID:9742096
- STE7 (mitogen-activated protein kinase kinase STE7): located in, IDA PMID:11781566
- STF2: located in, IDA PMID:22442684; IEA
- STI1: located in, IPI with HSP82 PMID:12525481; IDA PMID:39739753; IEA
- STM1: is active in, IBA | located in, EXP PMID:11514626; HDA PMID:11914276; IDA PMID:15044472; EXP PMID:16580682; 1 more
- STP1: located in, IDA PMID:21127045
- STP2: located in, IDA PMID:21127045
- STP4: located in, HDA PMID:14562095; HDA PMID:22842922; IEA
- STR2: located in, HDA PMID:14562095; IEA
- STR3: is active in, IBA | located in, HDA PMID:14562095; IEA
- SUA5: is active in, IBA | located in, HDA PMID:14562095; IEA
- SUB2: located in, HDA PMID:22842922
- SUC2: is active in, IBA | located in, IDA PMID:6341817; IEA
- SUI2: located in, HDA PMID:11914276
- SUP35: located in, NAS PMID:20947765; IEA
- SUP45: located in, NAS PMID:20947765; IEA
- SUT1: located in, EXP PMID:14562095; HDA PMID:22842922; IEA
- SVF1: is active in, IBA | located in, HDA PMID:14562095; IDA PMID:36897280; IEA
- SVL3: is active in, IBA | located in, HDA PMID:14562095; IEA
- SWI5: located in, IDA PMID:8816483; IEA
- SWI6 (transcriptional regulator SWI6): is active in, IBA | located in, IDA PMID:12697814; IDA PMID:8590795; IEA
- SWT1: located in, IDA PMID:19127978; IEA
- SXM1: located in, IDA PMID:9238021; IEA
- SYH1: located in, HDA PMID:14562095; IDA PMID:18327588; IEA
- SYO1: located in, HDA PMID:14562095; IEA
- TAD1: located in, TAS
- TAD2 (tRNA(adenine34) deaminase): is active in, IBA | located in, HDA PMID:14562095; IEA
- TAD3: is active in, IBA | located in, HDA PMID:14562095; IEA
- TAE1: is active in, IBA | located in, HDA PMID:14562095; IEA
- TAF6: located in, EXP PMID:22932476; IEA
- TAH1: located in, HDA PMID:14562095; IEA
- TAH11: located in, IDA PMID:11836525; IEA
- TAH18: located in, EXP PMID:19194512; IEA
- TAN1: located in, HDA PMID:14562095; IEA
- TBS1: located in, HDA PMID:14562095
- TDA1: is active in, IBA | located in, HDA PMID:14562095; IDA PMID:22289182; IEA
- TDA10: is active in, IBA | located in, HDA PMID:11914276; HDA PMID:14562095; IEA
- TDA11: located in, HDA PMID:14562095; IEA
- TDA2: located in, HDA PMID:14562095; IEA
- TDA3: is active in, IBA | located in, IDA PMID:10684247; IDA PMID:21441304; IEA
- TDH2 (glyceraldehyde-3-phosphate dehydrogenase (phosphorylating) TDH2): located in, HDA PMID:11914276; ISS; IEA
- TDH3: located in, HDA PMID:11914276; IEA
- TEF1: located in, IDA PMID:20032305; IEA
- TEF2: located in, IDA PMID:20032305; IEA
- TEP1: located in, IDA PMID:15913452; IEA
- TFB6: located in, HDA PMID:14562095; IEA
- TFC4: located in, HDA PMID:22842922
- TFS1: located in, IDA PMID:17317927; IEA
- THG1: located in, HDA PMID:14562095
- THI4: located in, EXP PMID:15544818; EXP PMID:16850348; IEA
- THI6: located in, HDA PMID:11914276; HDA PMID:14562095
- THI80: located in, HDA PMID:14562095
- THR4: located in, HDA PMID:14562095; HDA PMID:24390141
- THS1: located in, IMP PMID:2995918; IEA
- TIF1: is active in, HDA PMID:11914276 | located in, HDA PMID:11914276; IEA
- TIF2: is active in, HDA PMID:11914276 | located in, HDA PMID:11914276; IEA
